Organism: Homo sapiens
Source: Rat Genome Database disease ontology annotations
Evidence codes: IAGP association of genotype and phenotype; ISO sequence orthology

Genes annotated directly (1):
- FREM1 (FRAS1 related extracellular matrix 1): IAGP PMID:21931569; ISO PMID:21931569

Further genes annotated to more specific terms (1):
FGFR1

Disease: Nonsyndromic Trigonocephaly
Identifier: DOID:9007261
Synonyms: metopic craniosynostosis
Parent terms: is a craniosynostosis
Child terms with annotated genes: Trigonocephaly 2 (1); Trigonocephaly 1 (1)
